Organism: Homo sapiens
Source: miEAA, NPInter mature

microRNAs (10):
hsa-miR-509-3p, hsa-miR-759, hsa-miR-670-3p, hsa-miR-2909, hsa-miR-199b-3p, hsa-miR-199a-3p, hsa-miR-509-3-5p, hsa-miR-762, hsa-miR-573, hsa-miR-2276-3p

microRNA set: GPR39
